# regulation of cytosolic calcium ion concentration

Organism: Macaca mulatta
Source: Gene Ontology annotations
Aspect: biological process
Evidence codes: IBA biological aspect of ancestor; IDA direct assay; IEA electronic annotation

Any process involved in the maintenance of an internal steady state of calcium ions within the cytosol of a cell or between the cytosol and its surroundings.

Genes annotated directly (6):
- ATP2B2 (ATPase plasma membrane Ca2+ transporting 2): involved in, IEA; IBA
- ATP2B3 (ATPase plasma membrane Ca2+ transporting 3): involved in, IEA; IBA
- GPER1 (G protein-coupled estrogen receptor 1): involved in, IDA PMID:19131510
- SLC35G1 (solute carrier family 35 member G1): involved in, IBA; IEA
- TMEM178A (transmembrane protein 178A): involved in, IBA; IEA
- TRPC1 (transient receptor potential cation channel subfamily C member 1): involved in, IBA; IEA

Genes annotated directly: involved in, IBA (13):
TRPC7, CAV2, CAV1, TRPC4, ASPH, CAV3, ATP2B4, CALCA, TMEM64, TRPC6, CALCB, TRPC5, TRPC3

Genes annotated directly: involved in, IEA (10):
A0A5F8APL3 ATP2B1 BOK CDH23 F2 HCRTR1 HCRTR2 ITPR1 SLC8B1 YWHAE

Further genes annotated to more specific terms (6):
- NDST1 (N-deacetylase and N-sulfotransferase 1)
- SV2B (synaptic vesicle glycoprotein 2B)
- CNR1 (cannabinoid receptor 1)
- KCNH1 (potassium voltage-gated channel subfamily H member 1)
- WNT5A (Wnt family member 5A)
- GRID2IP (Grid2 interacting protein)

Identifier: GO:0051480
Synonyms: calcium ion homeostasis in cytosol; cytosolic calcium ion concentration regulation; regulation of calcium ion concentration in cytosol
Parent terms: is a intracellular calcium ion homeostasis
Child terms with annotated genes: regulation of presynaptic cytosolic calcium ion concentration (3); regulation of postsynaptic cytosolic calcium ion concentration (3)
